Set: hsa-miR-579
Species: Homo sapiens
Database: Harmonizome dataset TargetScan Predicted Conserved microRNA Targets
Description: microRNA 579. microRNAs (miRNAs) are short (20-24 nt) non-coding RNAs that are involved in post-transcriptional regulation of gene expression in multicellular organisms by affecting both the stability and translation of mRNAs. miRNAs are transcribed by RNA polymerase II as part of capped and polyadenylated primary transcripts (pri-miRNAs) that can be either protein-coding or non-coding. The primary transcript is cleaved by the Drosha ribonuclease III enzyme to produce an approximately 70-nt stem-loop precursor miRNA (pre-miRNA), which is further cleaved by the cytoplasmic Dicer ribonuclease to generate the mature miRNA and antisense miRNA star (miRNA*) products. The mature miRNA is incorporated into a RNA-induced silencing complex (RISC), which recognizes target mRNAs through imperfect base pairing with the miRNA and most commonly results in translational inhibition or destabilization of the target mRNA. The RefSeq represents the predicted microRNA stem-loop. [provided by RefSeq, Sep 2009] (NCBI Entrez Gene Database, 693164)
Link: http://www.targetscan.org/cgi-bin/targetscan/vert_70/targetscan.cgi?mirg=hsa-miR-579
Set type: microRNA
Association: target gene-microRNA associations predicted using conserved miRNA seed sequences
Measurement: association by computational motif search

Genes (766):
EGFR, KLF9, PTPRD, CFAP91, HSD11B1, GNPNAT1, FBXO21, ZFHX3, COL4A3, APC, CTCFL, NSF, FNDC5, TBC1D8B, DIP2C, KCTD21, SRP72, AHSA2P, ERP44, LRP6, MDGA2, HABP4, TMSB4X, ANTXR2, MAPT,
TBC1D9, GPRASP3, NOVA1, SKIL, U2SURP, ROBO4, POLR3F, ZBTB34, SMIM8, ETV6, SLITRK2, DSCAML1, LDAH, KIF11, HOXD10, NTNG1, PGM2L1, TUBB2B, CCNC, STAG1, CIMAP3, ARRB1, LPCAT2, PDGFB, ERLN,
SH2D4B, ANKIB1, MAP3K13, TMED4, NR2F2, ZNF624, CSMD3, ZNF655, SLC38A4, COPA, GSPT1, KCNH1, RSU1, TMEM215, FOXO3, ROBO2, STT3A, PARM1, ABI2, PDCL, FAM76B, CAPN14, PPP1CC, MORN4, TMEM242,
ZFYVE26, TRAM2, C1orf162, APAF1, IL22RA1, SSMEM1, DRC4, CPT1A, MAP4K4, FMN1, BARHL1, POLR2M, NPL, GCOM1, SLC6A2, PTPDC1, SEM1, NOTCH2, CPEB4, PANK1, SLC35G1, TGDS, C2CD4A, GCM2, GYPA,
GPRASP2, TNFSF15, NPAS3, ELAPOR1, FAM8A1, TLR2, PROM1, DIP2B, FNDC3A, EDAR, NEDD4L, MEIOC, KLF12, LLPH, ARMCX5-GPRASP2, LGI1, LAPTM5, BAGE3, FAM168A, MBOAT2, ALG9, BAGE2, CENPL, ELL2, GPR26,
ZBED4, STMND1, MBTD1, SMIM21, NFIB, HAS2, CRISPLD1, QSER1, CTNND1, ZFHX4, ATP2C1, HNRNPA3, ACOX1, LACC1, DPYD, GPBP1, AASDHPPT, MBD6, VAMP1, SLC30A5, PLN, BCAS1, SEC63, GRM5, DENND4C,
PAPSS2, HPS3, SIK1, CYBRD1, PPIL1, TENT4A, VMA21, USO1, RANBP9, MARCKS, TMEM233, YOD1, SLC35D1, CUL4B, PRTG, ANO5, YKT6, ATP6V1C2, DPY19L1, HNMT, ANTXR1, UBL3, ABCB10, ERBB4, CALM1,
YTHDF3, LRRC4C, GPC6, GPR82, DPP8, RPS6KA3, SALL4, EXOC6, CASQ1, GLYATL3, SHANK3, DCAF10, CAPN7, ZNF710, SLC5A3, IPO9, DENND5B, B4GALNT4, ORMDL2, PCDH17, MYRIP, ZFP1, NWD2, RBM12, SLC10A2,
TCTN2, CPSF2, RBMS3, DNALI1, SLC36A1, LDB3, B4GALT6, BAGE5, SFMBT2, BAGE4, METTL5, MYB, SGTB, FAM204A, MEST, SNX9, ADAM19, DDX19B, MYOG, KCNK12, TOP2B, KIAA1549L, PARVA, TMEM26, LRRFIP1,
FOSL2, POLQ, NETO1, OVOL2, HTR7, ZFP28, ILRUN, SDK2, ZC3H6, EIF4E3, IGSF11, ANKRD27, PARN, MTRF1, SFI1, BICRAL, SPAST, CYRIA, CLIC5, CTBP1, ZBTB49, NEK7, RFC1, TLCD5, WDFY1,
PUM2, GALNT13, STIMATE, GRIA1, BICDL1, APPBP2, TENT4B, RHEB, FAM20B, TAF4, SHMT2, ST6GAL2, ZC3H7B, TMPRSS15, UBE2Z, SLC6A1, PIP5K1A, ERCC6L2, GSKIP, TCTN3, OSBPL3, RNF157, FRMD4A, ADCYAP1, EIF4B,
SERINC1, TSPYL1, EN2, DCUN1D5, CKAP4, DTX4, CSNK1G2, SAMTOR, JPH1, FILIP1, TMEM62, MAPK1IP1L, WDR37, IRX1, SH3RF3, FRS2, MTOR, CDC50B, BMPR1B, GATAD2B, KIF16B, RPS6KB1, S100PBP, RNF44, GSK3B,
ACTRT3, IFT20, NCOA7, SPECC1, LTBP2, YPEL1, THRAP3, SYT14, AK3, FUBP1, LSAMP, FAM124A, NLRP14, CAPN5, LIG3, KPNA3, SP8, ADGRB3, ARMC2, MMRN1, ZNF24, PRDX6, CAPSL, VAMP4, NOL3,
RIOK2, SLC2A13, NEMF, DOCK1, PPM1K, ABCE1, ATRNL1, BTG2, PDIK1L, ANKRD44, KIF21A, SSR3, CMTM4, CA5B, SLC25A26, ATP5PB, SP3, ARHGAP10, SETD7, PARD6B, PIK3C2B, TNS3, CREG2, QKI, ZFY,
WNT2, SLC4A4, MSR1, KANK2, ADD3, MTURN, CHST1, ANAPC16, ZCCHC8, C2orf69, SYT11, SERBP1, FAM107B, UHRF1, FOXP2, CBFA2T2, TMEM229A, LUC7L2, ETNK1, TGOLN2, CCL28, TBC1D12, PDE4D, CCDC9B, RPAP2,
CDC73, LINC03122, BDNF, XDH, CYFIP2, GPR155, ELAVL1, NDFIP2, UTP23, ADAM32, KLF4, RPRD1B, SQLE, SNX13, REST, KLF15, PRKAA1, MTCH2, TEAD1, GORAB, CSMD1, DDX19A, HIRA, CLDN8, FUT9,
KITLG, ZNF516, SMU1, HMGB3, SLC33A1, NDST3, MATR3, SKAP2, INHBB, FAM114A1, MYEF2, TCOF1, DMRT1, ZNF461, LRRTM3, ARL1, OTUD7B, GNAI2, ASB13, IGDCC4, IL1A, VTCN1, KHDRBS2, EML6, RHOQ,
RS1, CENPO, SRSF10, SREBF1, LPIN2, DYNC2LI1, CACNB4, KIF3A, SYNRG, ISOC2, TSPAN18, ERRFI1, RABGEF1, SYT7, PGM2, TBC1D4, C1QTNF7, TRAPPC13, EML4, ARL4C, SAMD12, KCNK10, ZNF385C, SLC1A4, DENND4A,
SLC25A17, CYLD, WWC1, PRR9, SORBS1, ACSL6, HUWE1, CORO1C, NUFIP2, LRP1, FAM222B, M6PR, SPTLC3, VSIR, CPSF6, EXO5, XKRX, TRAPPC6B, USP25, NAALADL2, CAMLG, PTGR3, DYRK1A, SYNDIG1, POPDC1,
GLIS3, ENPP4, PAG1, TFB1M, KLHL14, DCDC1, DIRAS3, AGFG1, ACVR2B, PTEN, MAB21L1, RGSL1, ZNF423, IFT70A, TCF20, PHC3, SCN3B, ING1, EPB41, RIMS1, DMXL2, OAZ2, PHKB, ARHGAP28, HS3ST4,
PKIB, SMAD7, GPR180, USP7, ACVR1C, ZNF652, BACH2, GABPA, FAM120A, DDX5, RFFL, ARHGAP24, MED1, RETREG1, SENP1, ARHGEF6, CD164, SBNO1, CLEC16A, SLC6A11, CNTLN, LCMT2, TRA2B, LRATD2, SGMS2,
SCAI, TRIM52, SPIRE1, ZFC3H1, MTUS2, PHC2, PDYN, AASS, ZFPM2, TCEANC2, MIMS1, VEGFA, KPNA4, HDAC9, NLN, MME, TET3, CENPBD1P, KBTBD3, FARP1, PGGT1B, CNNM2, MYO6, CBX7, UNC5B,
CDC42BPA, MTF1, COMMD2, DNAJA3, TNFRSF9, ARHGEF33, PDS5A, TXLNA, SH3KBP1, COX11, RDH10, RBMS1, NIPAL3, CARM1, KCNH8, SECISBP2L, NDFIP1, PPARGC1B, GREM2, FAM120C, JAG1, SHOX2, IPO7, UGGT1, QRSL1,
SPATS2L, SMIM15, ESYT2, PKNOX2, MYO1D, PALM2AKAP2, AKNA, BRIP1, HNRNPDL, OSBPL8, HP1BP3, MTDH, GXYLT1, SLC30A4, BCAT1, RUNX1, CSNK1G1, KLHL24, PRSS23, CSRNP3, BACH1, PATJ, CD2AP, LIMS1, GIPC2,
MYCBP, PKP1, ZCCHC4, STIM2, PAPOLG, TRPM7, NFAT5, FLVCR1, CCNT2, OGT, ESRRG, XIAP, TMCC1, UBE2M, RORA, FBXW2, PRDM10, ARL4A, TAPT1, FAR1, LGSN, OLIG3, TBC1D22A, GRIN2A, SRSF1,
CLLU1, NTSR1, RRAGD, ZNRF3, FZD5, TMEM106B, TBC1D30, IPO5, APOOL, ATG7, VCAN, BBC3, PDCD4, TLL1, ENTPD7, PRDM15, TPRG1, ZNF704, HOXB4, NR2C2, SNX30, STX3, CISD3, CACHD1, OSTM1,
NFATC3, SPNS2, OPCML, SDK1, AAK1, SNRNP48, NSL1, TYW5, FGF1, PELI2, TOR1AIP2, PRP4K, GPR173, LSM8, CPD, TMEM181, ZFYVE16, RAB35, PICALM, PGM3, PAX8, CLDN11, PRICKLE2, SSPN, ATP2A2,
HIPK2, DCBLD2, SPRY3, MOB1B, CAMTA1, TAOK1, ZNF529, INPPL1, MICAL3, YAF2, INTS6, EEIG1, FAM227A, SLITRK4, CTDSPL, ST8SIA2, PTAFR, ZCCHC24, MS4A2, GFPT1, MYO5A, TMEM135, LMTK3, FZD3, NR4A3,
TRPS1, TBC1D15, HLF, PCGF3, MCTP2, RAB22A, WNT5A, ETV1, CD44, PRKCA, KCNQ3, SEMA3G, HMGA2, DBT, AP3M1, LRATD1, RUNX1T1, TENM1, GRSF1, TANC2, DSEL, KCNA1, ATXN1, ZIC1, TMED5,
DENND1B, ZFX, RAP2B, ONECUT2, BTBD9, UBN2, SV2B, XYLT1, TMEM64, TFEC, REPS2, YIPF6, RIMS3, ZBTB40, PRKAA2, PAX6, ALDH7A1, SMAD3, ZBTB8A, PHIP, POU3F2, CLYBL, TENM4, BCLAF1, TSHZ2,
BNC2, N4BP2, ANKRD52, KLHDC10, INKA2, MTR, PGAP1, RC3H1, DCP2, WWC2, BCL11B, FAT3, VPS13D, STS, LYPD6, PI15
